Organism: Homo sapiens
Source: ChEA3 tissue library, adipose
Content: genes co-expressed with the factor in samples of this tissue

Co-expressed genes (300):
MBTPS2, TSLIG3A, PFN2, TFG, ACTN1, ARF4, FZD2, CTPS1, UBQLN2, SLC39A7, NPTN, COL1A1, MAGED1, KDELR2, FOXC2, NAT14, COL1A2, GRIN2D, SLC16A13, HPRT1, SLC6A9, CKAP4, AJUBA, HDAC2, TRIM62,
NKRF, SLC35A2, PRAF2, RP11-1166P10.1, RAB10, CTXN1, ULBP2, UBE2Z, CALU, PDLIM7, RTL8B, TPM2, TMED9, DDAH1, ZFP69B, MARVELD1, CALD1, SERP2, NT5DC2, ATXN10, GARS1, SEC61A1, OSTC, LOXL1, CNN2,
CFAP184, TMEM263, DAP, LRRC73, PDIA3, LRRC42, GPX8, GNB3, UBFD1, BAX, KCTD17, G3BP2, CLIC4, GOT2, ZBTB12, SOX12, RAI14, FN1, P3H3, RP11-359E7.3, ARF6, HNRNPAB, DSTN, ACTG1, AL049829.1,
KLF16, PALLD, ZDHHC5, FOXD1, ABHD17C, CREB3L1, PRMT6, SMARCA1, ARMCX2, MARCHF4, WDR1, SRP54, PYCR1, CCN2, LMO7, TRIM46, BGN, MAGED4B, ERCC2, BRSK1, NUFIP1, CHPF2, STT3A, GALNT10, MICAL2,
PIK3R2, EVA1A, YKT6, SH3PXD2A, NCDN, TNFRSF12A, SERPINH1, EDIL3, EMP3, RAB1A, PPP2CA, FHL2, REXO2, LRP12, SLC39A13, TPM1, EPHB3, GAR1, COPB2, SLC7A1, THAP10, SLC35B2, MTX1LP, PREP, COL5A1,
GOLM1, LRRC59, PTP4A1, TEAD3, TSPAN5, PLOD1, FKBP1B, FKBP14, HNRNPA0, TWNK, NRSN2, MRC2, FAM120A, MORN4, SORCS2, IGF2BP2, SPDL1, SYNCRIP, TUSC3, LOX, CENPS, MBOAT2, FHL3, TRPV4, MPRIPP1,
SEC24D, TRAM1, FKBP10, YIPF5, CEP15, DNAJB11, MAGED2, EXT1, MARCKS, EXTL2, CDK7, DEGS1, POGLUT2, GLI2, RP4-657E11.10, SERINC2, ATIC, AC112497.1, FIBIN, KIF3C, POFUT2, MARS1, PRPS1, MBLAC2, CCDC8,
RMI1, BASP1, ANKRD52, PHLDA2, TPM4, DUX4L26, IKBIP, HIRA, BMP1, EEF1E1, EMILIN1, STRAP, TSPAN17, ADM2, HMGB3, C8orf48, MYDGF, TLCD3A, EIF3J, GSPT2, HM13, RRS1, CBARP, MNMIP1, ITGA11,
ANKRD34A, DENR, B3GALT2, IPO7, SMIM13, NIPA2, TTYH3, ADAM9, P3H4, PSMD2, MEX3A, RABIF, TOP1, NGF, C17orf100, ITGBL1, IGF2BP1, FZD7, U2AF2, CDH2, TBPL1, CHAC1, CLCF1, CFL1, APP,
SSR4P1, RELL2, CHPF, KCTD5, UXS1, HCN2, SIPA1L1, EPRS1, LOXL3, P3H1, TAGLN, ELAVL1, WLS, CSTF2, DAG1, DKK3, RRAGA, MFAP2, DSP, DYNLT2B, VARS1, TPBG, RAB34, ATP2A2, ARHGAP23,
TOR1A, CHST10, DLX2, TES, WNK4, MAGED4, ALCAM, NUDT11, RP11-420L9.2, PTGER1, SPCS2P4, APCDD1L, WASF1, PLIN3, S100A3, MB21D2, CHN1, PRSS12, AC234582.1, ZMAT3, C12orf75, THSD4, RPL29P19, SRP72, ALPK2,
NPAS1, PIGW, SLC7A5, EIF2S2, CERCAM, SCARF2, GS1-393G12.13, RAVER1, AP2M1, YWHAQ, COL8A1, IFNWP19, PRRC1, KLF5, LOXL2, ARL9, ARSJ, PLOD3, SZRD1, ELOVL4, RP11-452G18.2, MANF, COL11A1, ASB1, COL3A1

Transcription factor: YY2 (YY2 transcription factor)
